GOBP_CELLULAR_RESPONSE_TO_BIOTIC_STIMULUS
Homo sapiens, MSigDB 2026.2.Hs, GO biological process

cellular response to biotic stimulus

Exact source: GO:0071216

Members (239):
ABCA1, ACOD1, ADAM9, ADAMTS13, AHR, AKAP8, ANKRD1, APAF1, ARID5A, ASS1, ATG10, AXL, B2M, BCL10, BMP6, BPI, BTK, CACTIN, CAMP, CAPN2, CARD16, CARD17P, CARD8, CASP1, CASP7,
CCL2, CCL27, CCL28, CCR5, CD14, CD180, CD200, CD36, CD55, CD6, CD68, CDA, CDC73, CDK19, CEBPB, CEBPE, CHMP5, CLEC7A, CSF2, CSF3, CTR9, CTSG, CX3CL1, CX3CR1, CXCL10,
CXCL13, CXCL5, CXCL6, CXCL8, CXCL9, CYRIB, DAB2IP, DDIT3, DEFB114, DEFB118, DEFB124, DEFB131A, EDNRB, EFNB2, EIF2AK3, EME1, EPHB2, FBH1, FCAR, FZD5, GATA1, GBP2, GBP3, GBP5, GFI1,
GHSR, GIT1, GSK3A, GSK3B, GSTP1, HADHB, HAVCR2, HCK, HDAC5, HMGB1, HMGB2, HMGCS2, HSP90AA1, IGFBPL1, IL10, IL18, IL18R1, IL18RAP, IL1A, IL1B, IL24, IL36A, IL36B, IL36G, IL36RN,
IL37, IL38, IL6, IRAK1, IRAK2, IRAK3, IRAK4, IRF5, IRGM, JAK2, KMO, LACRT, LBP, LCN2, LDOC1, LILRA2, LILRB1, LILRB2, LTF, LY86, LY96, LYN, MALT1, MAP2K3, MAPK14,
MAPK8, MEF2C, MIF, MIR105-1, MIR128-1, MIR140, MIR146A, MIR17, MIR187, MIR19A, MIR19B1, MIR20A, MIR21, MIR223, MIR224, MIR342, MIR433, MIR766, MMP3, MMP8, MMP9, MTDH, MUS81, MYD88, NFKB1,
NFKBIB, NFKBIL1, NFKBIZ, NLRP3, NLRP7, NOD2, NOTCH1, NOTCH2, NR1D1, NR1H3, NR1H4, NR1I2, NUGGC, OPRK1, PABPN1, PAF1, PDCD4, PDE4B, PF4, PF4V1, PLAA, PLCG2, PLSCR3, PLSCR4, PPARD,
PPBP, PPM1E, PRKCA, PRKCE, PRPF8, PTAFR, PTPN11, PTPN22, PTPN6, PYCARD, RARA, RELA, RHOA, SASH1, SBNO2, SCARB1, SCIMP, SELENOS, SERPINE1, SHPK, SIGIRR, SIRPA, SLC7A5, SLX4, SMAD3,
SMC1A, SPI1, STAP1, SYK, TBXA2R, TICAM1, TICAM2, TIGAR, TIRAP, TLR1, TLR10, TLR2, TLR4, TLR6, TLR9, TMCO1, TNF, TNFAIP3, TNFRSF1A, TNFRSF1B, TNFSF4, TNIP1, TNIP2, TNIP3, TP53,
TRAF6, TREM2, TRIB1, TRIM41, TRIM5, TSPO, TXNIP, UPF1, VIM, WFS1, WNT5A, XBP1, ZC3H12A, ZFP36
